Organism: Homo sapiens
Source: GenCC gene-disease validity submissions

Genes (1):
- ALDH18A1 (aldehyde dehydrogenase 18 family member A1): supportive (autosomal dominant, Orphanet) PMID:26026163

Disease: autosomal dominant complex spastic paraplegia type 9B
Identifier: MONDO:0018644
